Human klassevirus 1: curated Gene Ontology annotations
Source: UniProt-GOA
Evidence codes: ISS sequence or structural similarity

ATP hydrolysis activity (molecular function, GO:0016887)
- C6KEF6 (Genome polyprotein): enables, ISS

host cell Golgi membrane (cellular component, GO:0044178)
- C6KEF6: located in, ISS

host cell cytoplasm (cellular component, GO:0030430)
- C6KEF6: located in, ISS

host cell cytoplasmic vesicle membrane (cellular component, GO:0044162)
- C6KEF6: located in, ISS
